cell dedifferentiation
Homo sapiens, miEAA, miRPathDB GO Biological process mature

microRNAs (7):
hsa-miR-221-3p, hsa-miR-214-3p, hsa-miR-6782-3p, hsa-miR-29b-3p, hsa-miR-6836-5p, hsa-miR-6132, hsa-let-7a-5p
